Organism: Dictyostelium discoideum
Source: Gene Ontology annotations
Aspect: cellular component
Evidence codes: IBA biological aspect of ancestor

Genes annotated directly (1):
- DDB_G0286131 (hypothetical protein): part of, IBA

GO term: Sec62/Sec63 complex
A protein complex involved in the posttranslational targeting of proteins to the ER. In yeast, it is a tetrameric complex consisting of Sec62p, Sec63p, Sec71p and Sec72p.
Identifier: GO:0031207
Synonyms: ER protein translocation subcomplex; Sec62/63 complex
Parent terms: is a membrane protein complex; is a endoplasmic reticulum protein-containing complex; part of endoplasmic reticulum Sec complex
